Organism: Escherichia coli K-12
Source: Gene Ontology annotations
Aspect: biological process
Evidence codes: IDA direct assay; IMP mutant phenotype

Genes annotated directly (1):
- prmA (ribosomal protein L11 methyltransferase): acts upstream of or within, IDA PMID:241395; IMP PMID:331082

GO term: peptidyl-lysine trimethylation
The methylation of peptidyl-lysine to form peptidyl-N6,N6,N6-trimethyl-L-lysine.
Identifier: GO:0018023
Parent terms: is a peptidyl-lysine methylation
